Guide to Pharmacology Chemical Ligands of Receptors
Organism: Homo sapiens
Source: Harmonizome
Chemical ligand-receptor interactions curated by experts

## 2-oleoyl-LPA
Genes: GPR35, LPAR1, LPAR2, LPAR3

## APETx2
Genes: ASIC3

## grifolic acid
Genes: FFAR4

## thiopental
A barbiturate, the structure of which is that of 2-thiobarbituric acid substituted at C-5 by ethyl and sec-pentyl groups. (Chemical Entities of Biological Interest Ontology, CHEBI_102166)
Genes: KCNC4

## darusentan
Genes: EDNRA

## SC 53116
Genes: HTR4

## ranitidine
A member of the class of furans used to treat peptic ulcer disease (PUD) and gastroesophageal reflux disease. (Chemical Entities of Biological Interest Ontology, CHEBI_8776)
Genes: HRH2

## mexiletine
An aromatic ether which is 2,6-dimethylphenyl ether of 2-aminopropan-1-ol. (Chemical Entities of Biological Interest Ontology, CHEBI_6916)
Genes: SCN4A

## UCCF-339
Genes: CFTR

## MCCG
Genes: GRM7

## compound 12 [PMID:19800804]
Genes: LPAR3

## AFP-07
Genes: PTGIR

## XMT-1191
Genes: METAP2

## malic acid
A 2-hydroxydicarboxylic acid that is succinic acid in which one of the hydrogens attached to a carbon is replaced by a hydroxy group. (Chemical Entities of Biological Interest Ontology, CHEBI_6650)
Genes: PKD2L1

## deslanoside
Genes: ATP1A1

## hydroxychloroquine
Genes: TLR7, TLR9

## prednisone
A synthetic glucocorticoid drug that is particularly effective as an immunosuppressant, and affects virtually all of the immune system. Prednisone is a prodrug that is converted by the liver into prednisolone (a beta-hydroxy group instead of the oxo group at position 11), which is the active drug and also a steroid. (Chemical Entities of Biological Interest Ontology, CHEBI_8382)
Genes: NR3C1

## tegaserod
Genes: HTR2B, HTR4

## (+)-naloxone
A morphinane alkaloid that has formula C19H21NO4. (Chemical Entities of Biological Interest Ontology, CHEBI_7459)
Genes: OPRK1

## Ga-DOTA-NOC
Genes: SSTR2

## SQ-34919
Genes: FDFT1

## NPY-(13-36) (human)
Genes: NPY2R

## (+)-isradipine
Genes: CACNA1S

## nitrendipine
Genes: CACNA1C, CACNA1D, CACNA1S, KCNN4

## BIM 23627
Genes: SSTR1, SSTR2, SSTR3, SSTR4, SSTR5

## 3-hydroxy lauric acid
A medium-chain fatty acid that is the 3-hydroxylated derivative of lauric acid; associated with fatty acid metabolic disorders. (Chemical Entities of Biological Interest Ontology, CHEBI_36206)
Genes: GPR84

## dicyclomine
The ester resulting from the formal condensation of 1-cyclohexylcyclohexanecarboxylic acid with 2-(diethylamino)ethanol. An anticholinergic, it is used as the hydrochloride to treat or prevent spasm in the muscles of the gastrointestinal tract, particularly that associated with irritable bowel syndrome. (Chemical Entities of Biological Interest Ontology, CHEBI_4514)
Genes: CHRM1, CHRM2, CHRM3

## ADP ribose
Genes: TRPM2

## UFP-101
Genes: OPRL1

## diphosphoric acid
An acyclic phosphorus acid anhydride obtained by condensation of two molecules of phosphoric acid. (Chemical Entities of Biological Interest Ontology, CHEBI_29888)
Genes: FDPS

